Organism: Macaca mulatta
Source: Gene Ontology annotations
Aspect: biological process
Evidence codes: IBA biological aspect of ancestor; IEA electronic annotation

Genes annotated directly (1):
- RBPMS2 (RNA binding protein, mRNA processing factor 2): involved in, IBA; IEA

Genes annotated directly: involved in, IEA (5):
- EREG (epiregulin)
- FOXO4 (forkhead box O4)
- HEY1 (hes related family bHLH transcription factor with YRPW motif 1)
- HEY2 (hes related family bHLH transcription factor with YRPW motif 2)
- MECP2 (methyl-CpG binding protein 2)

Further genes annotated to more specific terms (7):
DNMT1 NFATC1 NFATC2 NFATC3 PDCD4 PDGFB SHH

GO term: negative regulation of smooth muscle cell differentiation
Any process that stops, prevents, or reduces the frequency, rate or extent of smooth muscle cell differentiation.
Identifier: GO:0051151
Synonyms: down regulation of smooth muscle cell differentiation; down-regulation of smooth muscle cell differentiation; downregulation of smooth muscle cell differentiation
Parent terms: is a negative regulation of muscle cell differentiation; is a regulation of smooth muscle cell differentiation
Regulates: negatively regulates smooth muscle cell differentiation
Child terms with annotated genes: negative regulation of vascular associated smooth muscle cell differentiation (6); negative regulation of ureter smooth muscle cell differentiation (1); negative regulation of kidney smooth muscle cell differentiation (1)
